host-mediated suppression of symbiont invasion
Canis lupus familiaris, Gene Ontology annotations

A process in which a host inhibits or disrupts the entry of a symbiont into a host cell.

Identifier: GO:0046597
Synonyms: blocking of symbiont entry into host cell; negative regulation of viral penetration into host cell; prevention of symbiont entry into host cell
Parent terms: is a innate immune response; is a host-mediated perturbation of symbiont process
Aspect: biological process
Evidence codes: IBA biological aspect of ancestor; IEA electronic annotation

Genes annotated directly (1):
- A0A8I3PU14: involved in, IBA

Genes annotated directly: involved in, IBA; IEA (13):
- A0A8I3NJ60
- A0A8I3QW15
- A0A8I3S6W3
- A0A8I3S711
- A0A8I3SC01
- LOC119864110 (interferon-induced transmembrane protein 1-like)
- LOC119864112 (interferon-induced transmembrane protein 1-like)
- LOC119864113 (interferon-induced transmembrane protein 1-like)
- LOC119864114 (interferon-induced transmembrane protein 1-like)
- LOC475935 (interferon-induced transmembrane protein 1-like)
- LOC483396 (interferon-induced transmembrane protein 1-like)
- LOC606890 (interferon-induced transmembrane protein 1)
- TRIM11 (tripartite motif containing 11)

Genes annotated directly: involved in, IEA (5):
LRRC15, TMEFF1, TRIM10, TRIM25, TRIM59
